GO Molecular Function Annotations 2025
Organism: Homo sapiens
Source: Harmonizome
curated annotations of genes with molecular functions

## brain-derived neurotrophic factor receptor activity
Genes: NTRK2

## ciliary neurotrophic factor receptor binding
Interacting selectively and non-covalently with the ciliary neurotrophic factor receptor. (Gene Ontology, GO_0005127)
Genes: CLCF1, CNTF, CRLF1, IL6ST, LIFR, OSMR

## transforming growth factor beta receptor activity, type II
Combining with transforming growth factor beta to initiate a change in cell activity; upon ligand binding, binds to and catalyzes the phosphorylation of a type I TGF-beta receptor. (Gene Ontology, GO_0005026)
Genes: AMHR2, TGFBR2

## peptide glutaryltransferase activity
Genes: KAT2A

## leukemia inhibitory factor receptor activity
Combining with leukemia inhibitory factor (LIF) and transmitting the signal from one side of the membrane to the other to initiate a change in cell activity. (Gene Ontology, GO_0004923)
Genes: IL6ST, LIFR

## insulin-like growth factor receptor activity
Genes: CRIM1, IGF1R, IGF2R

## peroxisome membrane class-1 targeting sequence binding
Interacting selectively and non-covalently with a class I peroxisomal membrane targeting sequence, any of several sequences of amino acids within a protein that can act as a signal for the localization of the protein into the peroxisome membrane in a PEX19-dependent manner. (Gene Ontology, GO_0036105)
Genes: PEX19

## RNA polymerase inhibitor activity
Genes: DDX56

## DNA binding domain binding
Genes: ARMC10, PPARG, PROX1, RXRA

## RNA-directed RNA polymerase activity
Catalysis of the reaction: nucleoside triphosphate + RNA(n) = diphosphate + RNA(n+1); uses an RNA template. (Gene Ontology, GO_0003968)
Genes: POLR2A, POLR2B, TERT

## RNA polymerase II C-terminal domain phosphoserine binding
Genes: LEO1, PCIF1, SCAF4, SCAF8

## KDEL sequence binding
Interacting selectively and non-covalently with a KDEL sequence, the C terminus tetrapeptide sequence Lys-Asp-Glu-Leu found in proteins that are to be retained in the endoplasmic reticulum. (Gene Ontology, GO_0005046)
Genes: KDELR1, KDELR2, KDELR3

## peroxisome targeting sequence binding
Interacting selectively and non-covalently with a peroxisomal targeting sequence, any of several sequences of amino acids within a protein that can act as a signal for the localization of the protein into the peroxisome. (Gene Ontology, GO_0000268)
Genes: BABAM2, PEX19, PEX5, PEX5L, PEX7

## RNA polymerase III core binding
Interacting selectively and non-covalently with RNA polymerase III core enzyme, a multisubunit eukaryotic nuclear RNA polymerase typically composed of seventeen subunits. (Gene Ontology, GO_0000994)
Genes: MAF1

## RNA-DNA hybrid ribonuclease activity
Catalysis of the endonucleolytic cleavage of RNA in RNA-DNA hybrids to 5'-phosphomonoesters. (Gene Ontology, GO_0004523)
Genes: APEX1, EXO1, FEN1, RNASEH1, RNASEH2A

## 5'-3' DNA/RNA helicase activity
Catalysis of the unwinding of a DNA/RNA duplex in the direction 5' to 3'. (Gene Ontology, GO_0033678)
Genes: PIF1

## RNA polymerase III general transcription initiation factor binding
Genes: BDP1, MTOR, ZBTB43

## protein tyrosine kinase collagen receptor activity
Combining with collagen and transmitting the signal from one side of the membrane to the other to initiate a change in cell activity by catalysis of the reaction: ATP + a protein-L-tyrosine = ADP + a protein-L-tyrosine phosphate. (Gene Ontology, GO_0038062)
Genes: DDR1, DDR2

## transmembrane receptor protein tyrosine kinase inhibitor activity
Genes: LILRB4

## RNA polymerase activity
Catalysis of the reaction: nucleoside triphosphate + RNA(n) = diphosphate + RNA(n+1); the synthesis of RNA from ribonucleotide triphosphates in the presence of a nucleic acid template. (Gene Ontology, GO_0034062)
Genes: TRNT1

## DNA polymerase processivity factor activity
An enzyme regulator activity that increases the processivity of polymerization by DNA polymerase, by allowing the polymerase to move rapidly along DNA while remaining topologically bound to it. (Gene Ontology, GO_0030337)
Genes: PCNA, POLG2, TEFM

## receptor signaling protein tyrosine kinase inhibitor activity
Stops, prevents or reduces the activity of a receptor signaling protein tyrosine kinase. (Gene Ontology, GO_0030294)
Genes: HYAL2

## peroxisome membrane targeting sequence binding
Interacting selectively and non-covalently with a peroxisomal membrane targeting sequence, any of several sequences of amino acids within a protein that can act as a signal for the localization of the protein into the peroxisome membrane. (Gene Ontology, GO_0033328)
Genes: PEX19, PEX5

## selenocysteine insertion sequence binding
Interacting selectively and non-covalently with the selenocysteine insertion sequence (SECIS), a regulatory sequence within mRNA which directs incorporation of a selenocysteine at a stop codon (UGA) during translation. (Gene Ontology, GO_0035368)
Genes: SECISBP2

## RNA polymerase II intronic transcription regulatory region sequence-specific DNA binding
Interacting selectively and non-covalently with an RNA polymerase II intronic DNA sequence that regulates the transcription of the transcript it is contained within. (Gene Ontology, GO_0001162)
Genes: HSF1, HSF2, ZNF350

## intronic transcription regulatory region sequence-specific DNA binding
Interacting selectively and non-covalently with an intronic DNA sequence that regulates the transcription of the transcript it is contained within. (Gene Ontology, GO_0001161)
Genes: GRHL2, HSF1, HSF2, NKX2-1, ZNF350

## regulatory region RNA binding
Genes: DHX9

## receptor-receptor interaction
Genes: FGF13, FGF20, FGFR1, HTR1A

## receptor tyrosine kinase-like orphan receptor binding
Interacting selectively and non-covalently with the receptor tyrosine kinase-like orphan receptor (Ror). (Gene Ontology, GO_0005115)
Genes: WNT5A

## RNA polymerase III transcription regulatory region sequence-specific DNA binding
Genes: PRDX5

